Defect of vertebral segmentation
Homo sapiens, DisGeNET, all sources

UMLS: C0432163
Class: Congenital Abnormality

Score 0.1 to 0.3 (39):
CHRM3 CHRNG COL2A1 ELN GPC4 FLNB GPC3 GTF2I HOXD13 HRAS KRAS LFNG LIMK1 MYH3 NRAS ROR2 RFC2 TBX6 TNNI2 TNNT3 TPM2 CLIP2 KYNU BAZ1B COG1
GTF2IRD1 DLL3 GRIP1 HAAO TBL2 INPP5E NXN FRAS1 HES7 RIPPLY2 MESP2 BMPER NALCN FREM2

Score below 0.1, mostly text-mined (1):
- GDF6 (growth differentiation factor 6)
